Malassezia globosa CBS 7966: curated Gene Ontology annotations
Source: UniProt-GOA
Evidence codes: EXP inferred from experiment; IDA direct assay; ISS sequence or structural similarity

tRNA thio-modification (biological process, GO:0034227)
- NCS6 (Cytoplasmic tRNA 2-thiolation protein 1): involved in, ISS

tRNA wobble uridine modification (biological process, GO:0002098)
- NCS6: involved in, ISS

cytoplasm (cellular component, GO:0005737)
- DUS3 (tRNA-dihydrouridine(47) synthase [NAD(P)(+)]): located in, ISS

cytosol (cellular component, GO:0005829)
- NCS6: located in, ISS

extracellular region (cellular component, GO:0005576)
- LIP1 (Secreted mono- and diacylglycerol lipase LIP1): located in, EXP PMID:18000048
- LIP3 (Secreted triacylglycerol lipase LIP3): located in, EXP PMID:18000048
- SAP1 (Secreted aspartyl protease 1): located in, EXP PMID:29246799
- MDL3 (Secreted mono- and diacylglycerol lipase MDL3): located in, EXP PMID:18000048
- MDL2 (Secreted mono- and diacylglycerol lipase MDL2): located in, EXP PMID:18000048
- MDL5 (Secreted mono- and diacylglycerol lipase MDL5): located in, EXP PMID:18000048
- LIP4 (Secreted triacylglycerol lipase LIP4): located in, EXP PMID:18000048
- MDL6 (Secreted mono- and diacylglycerol lipase MDL6): located in, EXP PMID:18000048
- MDL4 (Secreted mono- and diacylglycerol lipase MDL4): located in, EXP PMID:18000048
- MGL_3331 (Probable inactive secreted aspartyl protease): located in, IDA PMID:37748748
- LIP2 (Secreted triacylglycerol lipase LIP2): located in, EXP PMID:22016565
- LIP7 (Secreted triacylglycerol lipase LIP7): located in, EXP PMID:18000048
- LIP6 (Secreted triacylglycerol lipase LIP6): located in, EXP PMID:18000048

mitochondrial matrix (cellular component, GO:0005759)
- TSF1 (Elongation factor Ts, mitochondrial): located in, ISS

nucleus (cellular component, GO:0005634)
- DUS3: located in, ISS

aspartic-type endopeptidase activity (molecular function, GO:0004190)
- SAP1: enables, IDA PMID:37748748
- MGL_3331: NOT enables, IDA PMID:37748748

diacylglycerol lipase activity (molecular function, GO:0120516)
- LIP1: enables, EXP PMID:27130210; enables, EXP PMID:25955297; enables, EXP PMID:26239010
- LIP3: enables, EXP PMID:27130210
- MDL3: enables, EXP PMID:27130210
- MDL2: enables, EXP PMID:28433636
- LIP5 (Secreted triacylglycerol lipase LIP5): enables, EXP PMID:27130210
- MDL5: enables, EXP PMID:27130210
- LIP4: enables, EXP PMID:27130210
- MDL6: enables, EXP PMID:27130210
- MDL4: enables, EXP PMID:27130210
- LIP2: enables, EXP PMID:27130210; enables, EXP PMID:22016565
- LIP7: enables, EXP PMID:27130210
- LIP6: enables, EXP PMID:27130210

mRNA dihydrouridine synthase activity (molecular function, GO:0106414)
- DUS3: enables, ISS

monoacylglycerol lipase activity (molecular function, GO:0047372)
- LIP1: enables, EXP PMID:17460728; enables, EXP PMID:27130210; enables, EXP PMID:25955297
- LIP3: enables, EXP PMID:27130210
- MDL3: enables, EXP PMID:27130210
- MDL2: enables, EXP PMID:28433636
- LIP5: enables, EXP PMID:27130210
- MDL5: enables, EXP PMID:27130210
- LIP4: enables, EXP PMID:27130210
- MDL6: enables, EXP PMID:27130210
- MDL4: enables, EXP PMID:27130210
- LIP2: enables, EXP PMID:22016565; enables, EXP PMID:27130210
- LIP7: enables, EXP PMID:27130210
- LIP6: enables, EXP PMID:27130210

tRNA binding (molecular function, GO:0000049)
- NCS6: enables, ISS

triacylglycerol lipase activity (molecular function, GO:0004806)
- LIP3: enables, EXP PMID:27130210
- LIP5: enables, EXP PMID:27130210
- LIP4: enables, EXP PMID:27130210
- LIP2: enables, EXP PMID:27130210; enables, EXP PMID:22016565
- LIP7: enables, EXP PMID:27130210
- LIP6: enables, EXP PMID:27130210
